# negative regulation of reactive oxygen species metabolic process

Organism: Bos taurus
Source: Gene Ontology annotations
Aspect: biological process
Evidence codes: IEA electronic annotation; ISS sequence or structural similarity

Any process that stops, prevents or reduces the frequency, rate or extent of reactive oxygen species metabolic process.

Genes annotated directly (2):
- TFAP2A (transcription factor AP-2 alpha): involved in, ISS
- PLIN5 (perilipin 5): involved in, ISS; IEA

Genes annotated directly: involved in, IEA (5):
- BRCA1 (BRCA1 DNA repair associated)
- MMP3 (matrix metallopeptidase 3)
- MYCN (MYCN proto-oncogene, bHLH transcription factor)
- PAX2 (paired box 2)
- SIRT2 (sirtuin 2)

Further genes annotated to more specific terms (6):
- HDAC6 (histone deacetylase 6)
- COXFA4L2 (cytochrome c oxidase hypoxia associated subunit FA4L2)
- HIF1A (hypoxia inducible factor 1 subunit alpha)
- RHOA (ras homolog family member A)
- PARK7 (Parkinsonism associated deglycase)
- ABCD2 (ATP binding cassette subfamily D member 2)

Identifier: GO:2000378
Synonyms: negative regulation of reactive oxygen species metabolism; negative regulation of ROS metabolic process
Parent terms: is a negative regulation of metabolic process; is a regulation of reactive oxygen species metabolic process
Regulates: negatively regulates reactive oxygen species metabolic process
Child terms with annotated genes: negative regulation of hydrogen peroxide metabolic process (1); negative regulation of reactive oxygen species biosynthetic process (5)
